ERP29 (Homo sapiens): relations recorded in MSigDB transcription factor motif sets

ERP29 has its expression controlled by LMO2; SP1; TCF3; ZEB1.